Relations of Homo sapiens SLC38A11 in MSigDB transcription factor motif sets, through Pathway Commons

SLC38A11 has its expression controlled by HAND1.